Organism: Danio rerio
Source: FishEnrichr library GO Biological Process GeneRIF Predicted zscore
Set type: genes predicted for the term from their co-expression with genes already linked to it

Genes (104):
ackr3b ascl1a ascl1b atoh1a atp1a1a.5 boc cav3 ccndx cdh2 cdkn1ca cdon col18a1a col2a1b col4a5 col4a6 crabp2a cyp26c1 dbx1b dla dld dlx5a eif1axb evx2 ewsr1a fezf2
fgf10a fgf10b fgfr2 fscn2b gbx2 gfi1aa gli2a greb1 her12 her2 her8a hmx1 hnf1ba hoxb8a hoxd4a irx4a isl2a lhx5 lmx1ba lrp2a mdka meis1b meis3 meox1 myf5
myod1 naca neurog1 nkx2.7 nkx6-1 nkx6-2 notch3 nr2f1a olig4 otol1a otpa otpb otx2b pax2a pax6a pax6b pax8 pbx4 pcsk5a pitx3 pmm2 ptmab rax rbm24a ren
rpl22 rpl36 rps19 serpinh1b sfrp5 six1b six3b slc12a3 slc17a8 slc26a6l1 slc4a2a slc5a12 slc9a3.2 smad1 sox21a srgap2 stac3 sulf1 tbx2a tbx2b tfap2a tmod4 tmsb4x tnnt2c tnnt3a
tox yap1 zbtb16a znf385c

Gene list: optic placode formation (GO:0001743)
